mitochondrial intermembrane space protein transporter complex
Homo sapiens, Harmonizome dataset COMPARTMENTS Text-mining Protein Localization Evidence Scores

Soluble complex of the mitochondrial intermembrane space composed of various combinations of small Tim proteins; acts as a protein transporter to guide proteins to the Tim22 complex for insertion into the mitochondrial inner membrane. (Gene Ontology, GO_0042719)

Set type: cellular component
Association: protein-cellular component associations from automated text-mining of biomedical literature
Measurement: association by text-mining

Genes (15):
TIMM9, TIMM13, TIMM10, TIMM8A, TIMM22, CHCHD4, GFER, TIMM23, TIMM50, TIMM17A, TAFAZZIN, SOD1, TOMM20, TOMM40, DHFR
